# clathrin coat assembly

Organism: Bos taurus
Source: Gene Ontology annotations
Aspect: biological process
Evidence codes: IBA biological aspect of ancestor; IC inferred by curator; IDA direct assay; IEA electronic annotation; IMP mutant phenotype

The process that results in the assembly of clathrin triskelia into the ordered structure known as a clathrin cage.

Genes annotated directly (5):
- AP2A2 (adaptor related protein complex 2 subunit alpha 2): involved in, IC PMID:10428863
- CLINT1 (clathrin interactor 1): involved in, IBA
- CLTA (clathrin light chain A): involved in, IDA PMID:15502812; IEA
- CLTC (clathrin heavy chain): involved in, IMP PMID:12732633; IDA PMID:15502812; IBA
- FCHO2 (FCH and mu domain containing endocytic adaptor 2): involved in, IBA; IEA

Genes annotated directly: involved in, IEA (10):
- CALY (calcyon neuron specific vesicular protein)
- EPS15 (epidermal growth factor receptor pathway substrate 15)
- FCHO1 (FCH and mu domain containing endocytic adaptor 1)
- GAK (cyclin G associated kinase)
- LOC529992 (phosphatidylinositol-binding clathrin assembly protein)
- NSG1 (neuronal vesicle trafficking associated 1)
- NSG2 (neuronal vesicle trafficking associated 2)
- PICALM (phosphatidylinositol binding clathrin assembly protein)
- SNAP91 (synaptosome associated protein 91)
- SYNJ2 (synaptojanin 2)

Complexes and other annotated entities (1):
- Clathrin, endocytosis-mediating complex, CLTA variant: involved in, IDA PMID:15502812

Identifier: GO:0048268
Synonyms: clathrin cage assembly
Parent terms: is a protein-containing complex assembly
